# PMC7426400-Data Sheet 1.docx-3-ARID3A ARID3A

Organism: Homo sapiens
Source: Enrichr library Rummagene transcription factors
Set type: gene sets mined from supplementary tables of open-access papers
Resource: https://rummagene.com/

Genes (12):
RUNX3 USF2 IRF3 GATA1 TAF1 ETS1 SREBF1 TAF1L MXI1 CEBPB E2F4 NR2C2

Study: PMC7426400
